Organism: Homo sapiens
Source: Rat Genome Database disease ontology annotations
Evidence codes: IAGP association of genotype and phenotype

Genes annotated directly (1):
- SOX5 (SRY-box transcription factor 5): IAGP from ClinVar; IAGP from OMIM; IAGP from ClinVar PMID:22290657; 2 more

Disease: Lamb-Shaffer Syndrome
A neurodevelopmental disorder characterized by global developmental delay, intellectual disability, poor expressive speech, and mild dysmorphic facial features. (OMIM)
Identifier: DOID:9002383
Synonyms: SOX5-related condition
Parent terms: is a syndrome; is a Developmental Disabilities
